autosomal recessive intellectual developmental disorder 57
Homo sapiens, Rat Genome Database disease ontology annotations

An autosomal recessive intellectual developmental disorder that has material basis in homozygous mutation in the MBOAT7 gene on chromosome 19q13.

Identifier: DOID:0081219
Synonyms: INTELLECTUAL DISABILITY, AUTOSOMAL RECESSIVE 57; Mental Retardation, Autosomal Recessive 57; MRT57
Parent terms: is a autosomal recessive intellectual developmental disorder
Evidence codes: IAGP association of genotype and phenotype

Genes annotated directly (1):
- MBOAT7 (membrane bound acylglycerophosphatidylinositol O-acyltransferase MBOAT7): IAGP from ClinVar; IAGP from OMIM; IAGP from ClinVar PMID:25741868
